Organism: Homo sapiens
Source: ChEA3 tissue library, innate immunity
Content: genes co-expressed with the factor in samples of this tissue

Co-expressed genes (300):
CYTH1, KHNYN, DAPK1, CLIC2, TMEM123, IER5, RIC1, EDEM1, IL13RA1, HBP1, SAMSN1, PPTC7, CFLAR, ARAP2, IL1R1, RASSF3, IKBKB, FNBP1, RNF31, IL10RA, ZBTB22, H6PD, SMCR8, ETV3, STAT5A,
CMTM6, TRAPPC10, TTYH2, DPP9, NIBAN1, CD86, ARHGEF18, GRK3, ARHGAP10, IL4R, CREBL2, CMAHP, GAB2, MAT2B, DENND1B, PRRG4, DUSP22, ZFYVE26, PPP1R3D, CHFR, JAK1, ELF4, ITPRIPL2, CDKN1A, TRIM26,
ABCA10, KIF13B, SNX15, ANTXR2, BIRC3, STAT6, NR4A3, ZDHHC18, WDR86, ADCY7, DLST, MTHFR, USP19, WIPF1, PITRM1, EXOC8, MAP3K1, POLG, GLS, N4BP2L1, SRGN, TLDC2, LMBR1L, PARP4, GOLGA8K,
CLMN, EHF, NECAP2, MGAT1, CD83, AHR, SPG11, BMAL2, TXNDC11, ZBTB38, CSF2RB, BCL2L1, ANO6, IQGAP1, KLF13, PPFIBP2, NFIL3, KCTD21, FLII, CAST, CYLD, EHHADH, SPINT2, L3MBTL4, NDST2,
ZNF687, DSE, NEK7, ABR, VPS11, RP11-757O6.6, CYTIP, RP11-162P23.2, GOLGA8H, CD46, RAB8B, RAPGEF1, FRMD8, LAMP3, RGL4, GORAB, ZNF710, CAPN3, N4BP1, TMEM127, ZNF707, HLA-B, ERAP1, MOB1A, IKZF1,
DEPP1, JOSD1, NONOP2, ARHGEF11, RFFL, SLC37A1, EHD4, MAML1, YPEL5, RASGRP3, SGK3, LRRFIP2, USP35, HOMEZ, NUB1, ADA2, AGPAT3, DNM2, CD74, WHAMM, IRF2, ADAMTSL4, OGDH, IRF5, SNX29,
MR1, SLC45A4, CASP7, MMP25, NRP2, JADE2, TDRD7, CCDC88B, ABRAXAS2, CC2D1B, BATF3, PTPRJ, BMAL1, TGFA, TMPRSS13, ZNF185, CD274, KLF11, ISY1-RAB43, MRTFA, LY75, AMBRA1, IRAK4, ADPGK, GRINA,
MOB3B, AUH, PI4K2A, WDR37, RFTN1, SAT1, PLD2, CCNYL1, RAB11FIP1, SSH3, PLAGL1, MYLIP, ANKRD33B, SLC44A1, ANKRD49, MTMR10, PNRC1, ZNF672, OSER1, UBE2Z, CISH, NBPF10, ABTB2, KDM2B, SBNO2,
CNPPD1, KLF9, TBK1, TMEM260, TTC7A, PPP1R16B, LARP4B, ZBTB46, ZNFX1, MGAT2, MINK1, TEP1, RP11-488L18.4, HLA-DPA1, LACTB, GGA3, YPEL2, SEMA7A, GPR157, EPG5, PIP4P1, CYREN, STK4, TBCC, RNF213,
BACH1, CRY2, PPP4R1L, ZSWIM8, RP2, F11R, ACOT9, PDE8A, TRAF1, STX17, RHBDF2, ABCA7, SIAH2, LITAF, GPR160, ABI1, ASTL, ZNF319, KDM7A, PTK2B, ST8SIA4, DHX8, BLTP3A, PITPNM1, GUCD1,
HDAC10, CASP10, BAZ2A, MYO1C, ZZEF1, ABCA5, SNX33, ARHGAP31, IKBKGP1, PARP10, ZNF267, KCNQ1, TMEM164, TENT2, CBLN3, APLF, NATD1, NFKB1, EMB, CAMTA2, IL2RA, CYRIA, MAP3K14, PDCD1LG2, HCG4P11,
BTN2A3P, SLC35D2, RP11-274B21.12, SLC26A2, SUSD6, LCP1, PRKCD, HLA-A, FBXO33, MAP3K5, TRMT44, IL17REL, CCL22, MYO1G, AP3B1, MAP3K6, STK24, EHBP1L1, CASZ1, ARL6IP5, OGFRL1, RNF19B, NFE2L2, SYNE3, BIRC2

Transcription factor: STAT5B (signal transducer and activator of transcription 5B)
